# Nono (non-POU-domain-containing, octamer binding protein)

Organism: Mus musculus
Source: TFLink, small- and large-scale evidence

Targets (2):
Mia, Col2a1
